Organism: Drosophila melanogaster
Source: FlyEnrichr library GO Biological Process 2018
Set type: genes annotated to a Gene Ontology biological process

Genes (9):
ash2, E(z), esc, MRG15, Ncoa6, Pcl, Rtf1, Su(z)2, yki

Gene list: positive regulation of histone methylation (GO:0031062)
